Disease: developmental and epileptic encephalopathy 14
Species: Danio rerio
Database: Alliance of Genome Resources disease annotations
Description: A developmental and epileptic encephalopathy characterized by refractory focal seizures developing by 6 months of age and arrest of psychomotor development that has material basis in heterozygous mutation in the KCNT1 gene on chromosome 9q34.
Identifier: DOID:0080439
Synonyms: DEE14; early infantile epileptic encephalopathy 14; EIEE14; malignant migrating partial seizures of infancy; MMPSI
Parent terms: is a early infantile epileptic encephalopathy; is a autosomal dominant disease; is a developmental and epileptic encephalopathy
Evidence codes: IEA electronic annotation

Associated genes (2):
- kcnt1a (potassium sodium-activated channel subfamily T member 1a): implicated via orthology, IEA based on KCNT1 (Hsa), Kcnt1 (Mmu)
- kcnt1b (potassium sodium-activated channel subfamily T member 1b): implicated via orthology, IEA based on KCNT1 (Hsa), Kcnt1 (Mmu)
